CTSA (Homo sapiens): relations recorded in curated interaction databases

CTSA interacts with ABCE1 (BioGRID) [PMID 25659154]; ABHD14A (BioGRID) [PMID 22863883]; AHNAK2 (BioGRID) [PMID 32296183]; ANLN (BioGRID) [PMID 31586073]; AQP2 (BioGRID) [PMID 32296183]; AQP6 (BioGRID) [PMID 32296183]; ARL13B (BioGRID) [PMID 32296183]; ARPC1B (BioGRID) [PMID 36380368]; ASPH (BioGRID) [PMID 32296183]; ASS1 (BioGRID) [PMID 22863883]; BAG3 (BioGRID) [PMID 23824909]; BSND (BioGRID) [PMID 32296183]; BZW2 (BioGRID) [PMID 22863883]; C9orf40 (BioGRID) [PMID 33961781]; CALR3 (BioGRID) [PMID 34079125]; CAMKK1 (IntAct/BioGRID) [PMID 32707033]; CASP7 (BioGRID) [PMID 22863883]; CD79A (BioGRID) [PMID 32296183]; CDK2 (BioGRID) [PMID 26186194]; CHMP4B (BioGRID) [PMID 31586073]; COQ9 (BioGRID) [PMID 32296183]; CPLX4 (BioGRID) [PMID 32296183]; CREB3L1 (BioGRID) [PMID 32296183]; CSPG5 (BioGRID) [PMID 32296183]; CTBP1 (IntAct) [PMID 31041561].
CTSA interacts with CTNNBIP1 (IntAct/BioGRID) [PMID 17353931]; CTSD (BioGRID) [PMID 22939629]; DNAJB1 (BioGRID) [PMID 33961781]; DNAJB2 (IntAct/BioGRID) [PMID 26186194, 28514442, 33961781]; ECT2 (BioGRID) [PMID 31586073]; ERGIC3 (BioGRID) [PMID 32296183]; ESR1 (IntAct/BioGRID) [PMID 34591612]; FAM209A (BioGRID) [PMID 32296183]; FBXO6 (IntAct/BioGRID) [PMID 22268729, 30833792, 32409323]; FKBP7 (BioGRID) [PMID 32296183]; FNDC9 (BioGRID) [PMID 32296183]; FTO (BioGRID) [PMID 22863883]; FZR1 (BioGRID) [PMID 33961781]; GABARAP (IntAct) [PMID 20562859]; GABARAPL1 (IntAct) [PMID 20562859]; GABARAPL2 (IntAct) [PMID 20562859]; GALNS (HPRD) [PMID 8910459]; GINS2 (BioGRID) [PMID 22863883]; GLB1 (IntAct/BioGRID/HPRD) [PMID 8910459, 9501080, 27173435, 35831314]; GORAB (BioGRID) [PMID 32296183]; HIBADH (BioGRID) [PMID 32296183]; HMCES (BioGRID) [PMID 35831314]; HNF4A (BIND) [PMID 14988562]; HNRNPA2B1 (BioGRID) [PMID 35831314]; HSPA8 (BioGRID) [PMID 32687490].
CTSA interacts with HTT (BioGRID) [PMID 25959826]; KIF14 (BioGRID) [PMID 31586073]; KIF20A (BioGRID) [PMID 31586073]; KLHDC9 (IntAct/BioGRID) [PMID 28514442, 33961781]; LAGE3 (BioGRID) [PMID 33961781]; LAMP2 (HPRD) [PMID 12505983]; LMNA (BioGRID) [PMID 24623722]; LRRC59 (BioGRID) [PMID 34079125]; LTB4R2 (IntAct/BioGRID) [PMID 28298427]; MAD2L1BP (BioGRID) [PMID 33961781]; MEPCE (BioGRID) [PMID 24778252, 29845934]; MFSD14B (BioGRID) [PMID 32296183]; MGST3 (BioGRID) [PMID 32296183]; MUC1 (BioGRID) [PMID 32296183]; MVD (BioGRID) [PMID 22863883]; MYG1 (BioGRID) [PMID 32296183]; NAMPT (BioGRID) [PMID 22863883]; NAXE (BioGRID) [PMID 26344197]; NECTIN4 (BioGRID) [PMID 26186194]; NEU1 (BioGRID/HPRD) [PMID 8910459, 9501080, 35831314]; NHLRC2 (BioGRID) [PMID 31594818]; NUPR1 (BioGRID) [PMID 32780723]; OAT (BioGRID) [PMID 22939629]; PEPD (BioGRID) [PMID 22863883]; PHF8 (BioGRID) [PMID 33961781].
CTSA interacts with PLAUR (BioGRID) [PMID 22939629]; PSCA (BioGRID) [PMID 32296183]; RAB2A (BioGRID) [PMID 22939629]; RAD23A (BioGRID) [PMID 19292762]; RAF1 (BioGRID) [PMID 36244648]; REEP4 (BioGRID) [PMID 32296183]; RHBDD1 (BioGRID) [PMID 32296183]; RHOA (IntAct/BioGRID) [PMID 28514442, 31871319, 33961781, 34591642]; RHOC (IntAct/BioGRID) [PMID 28514442, 33961781]; RIGI (BioGRID) [PMID 32513696]; RNF122 (BioGRID) [PMID 32296183]; RORC (IntAct/BioGRID) [PMID 28514442]; SAR1A (BioGRID) [PMID 32296183]; SFXN5 (IntAct/BioGRID) [PMID 28514442, 33961781]; SGMS2 (BioGRID) [PMID 32296183]; SGTA (BioGRID) [PMID 35543156]; SIGLEC12 (BioGRID) [PMID 32296183]; SLC18A1 (BioGRID) [PMID 32296183]; SLC30A2 (BioGRID) [PMID 32296183]; SPN (BioGRID) [PMID 32296183]; SSMEM1 (BioGRID) [PMID 32296183]; STX2 (BioGRID) [PMID 32296183]; SUMO2 (BioGRID) [PMID 22939629]; TAOK2 (IntAct/BioGRID) [PMID 32707033]; TEX101 (IntAct/BioGRID) [PMID 30097533].
CTSA interacts with TGOLN2 (BioGRID) [PMID 35696571]; THAP4 (BioGRID) [PMID 32296183]; TIMM9 (BioGRID) [PMID 26344197]; TMEM139 (BioGRID) [PMID 32296183]; TMEM154 (BioGRID) [PMID 32296183]; TMEM192 (BioGRID) [PMID 33545068]; TMEM237 (BioGRID) [PMID 32296183]; TMEM31 (BioGRID) [PMID 32296183]; TMEM35A (BioGRID) [PMID 32296183]; TMX2 (BioGRID) [PMID 32296183]; TRIM67 (BioGRID) [PMID 36215168]; TRNT1 (BioGRID) [PMID 26344197]; VAPA (IntAct/BioGRID) [PMID 26496610]; VIM (IntAct/BioGRID) [PMID 27173435]; YPEL5 (IntAct/BioGRID) [PMID 27173435]; ZRANB1 (BioGRID) [PMID 35944360].
CTSA is in a complex with GALNS (CORUM) [PMID 8910459]; GLB1 (CORUM) [PMID 8910459]; NEU1 (CORUM) [PMID 8910459].